Little elongation complex (LEC)
Drosophila melanogaster, FlyBase gene groups

Identifier: FBgg0001724
Parent terms: subgroup of Transcription elongation factor complexes (TEFC)

Members (4):
- Eaf (ELL-associated factor)
- Ice1 (Interacts with the C terminus of ELL 1)
- Ice2 (Interacts with the C terminus of ELL 2)
- Su(Tpl) (Suppressor of Triplolethal)
